Organism: Homo sapiens
Source: DSigDB
Evidence: text mining of abstracts

Genes named with it (1):
- TTR (transthyretin): PMID 24147937, 24998822, 21865539, 24368466, 22551208, 24998826

Compound: diflunisal
